Organism: Homo sapiens
Source: ChEA3 tissue library, all tissues
Content: genes co-expressed with the factor in samples of this tissue

Co-expressed genes (300):
TRBV23-1, TBC1D3F, IGHV3-62, WDR64, SPATA3, LRRC52, SRRM5, RNF151, SLC35G6, GARIN3, TNP1, C20orf173, FAM187B, PRM1, SPATA31F1, RP11-404K5.2, CAPZA3, AC130709.1, CCDC54, TXNDC2, KIF2B, PRM3, ACTL7B, PRR30, CFAP144P1,
LELP1, C20orf141, H1-7, GARIN5B, RP11-1379J22.7, GARIN6, HMGB4, RP11-613H2.1, RP11-457D20.2, RP11-360D2.1, TMEM191C, TMCO5B, GOLGA6L22, RP11-104H15.12, TEX44, PCSK4, OR2H1, RNF148, RP11-578F21.4, RP11-100G15.12, C10orf120, RP11-798K23.3, DNAJB8, TBATA, RP11-566K19.5,
CCDC185, GOLGA6L7, OR7E156P, TBC1D28, SPATA31C2, RP11-244K5.6, GTSF1L, ODF1, SPATA31D1, TSSK6, GARIN1B, SPACA4, DRICH1, CABS1, TTLL8, TMEM31, SPATA31F2P, TRAV13-1, SPATA31E1, RNF133, PRM2, SPANXN5, GTF2IP20, TRIM42, TSKS,
RP11-526D8.7, HLA-F, SMCP, TMEM191A, SPPL2C, C3orf22, CTB-134H23.2, FSCB, DUSP21, TPPP2, PRNT, RP11-727F15.14, RP11-848G14.5, PPP1R2C, RP11-98J23.1, TCP11, SOFU1, BPIFA3, OR7E104P, GOLGA6L10, SLC6A10P, RP11-384K6.6, UBL4B, UBQLN3, SPEM2,
TPD52L3, TMCO2, SPATA31A3, PGK2, BOD1L2, C10orf62, ADAM6, SPATA31A1, CCDC188, NPIPB4, SPZ1, OR7E101P, CTC-441N14.4, ACSBG2, SPATA31C1, GOLGA6D, CTD-2244C20.1, RP11-114H24.2, TRDV2, RP11-486O13.5, HOMER2P1, NSUN4, ACTRT2, RP11-266L9.3, SPATA31D5P,
EIF3KP1, GOLGA6L2, GOLGA6L3P, CIMAP1D, GOLGA6L6, ACTL7A, PRSS37, RP11-974F13.5, RTP5, DNAJB7, HOMER2P2, GOLGA6B, IQCF4P, FAM209A, ZDHHC19, ELOA2, GOLGA6L5P, SPEM1, MROH5, SEPTIN4, C21orf140, LRTM3, U51561.1, NT5C1B, TSSK2,
CALR3, RP11-15B24.3, GOLGA6C, RNASEH1P2, RP11-1023L17.2, SOX30, NPIPB6, NPHS2, CTA-246H3.8, FAM153A, C16orf78, GOLGA8F, SPANXN1, TMEM191B, FNDC8, SMKR1, AKAP4, TMPRSS4, PHF7, GOLGA2P6, NPIPB7, CRISP2, CBY2, OR11K1P, LRRC37A6P,
MT1DP, MS4A14, KLRK1, SPATA31A5, GTF2IP12, HSFY1P1, TBC1D3P2, RP11-566K19.9, TBC1D3B, ACKR5, H1-9P, RP4-816N1.8, FAM209B, RP11-402G3.5, OXCT2, SPMAP1, TEX55, UBE2U, CD52, UBQLNL, FBXO39, GHRHR, TEKT5, LMNTD2, GARIN2,
TBC1D26, MATN4, RP11-823P9.3, NEFHP1, FAM238B, SPATA31D3, LRRC74A, EVX2, TRBJ1-6, RP11-249L12.1, TRAV12-3, TBC1D3G, SUMO1P1, CTSW, AXDND1, KRT33A, TRIM17, FAM186A, GOLGA6L17P, RP11-91K8.4, AC000095.12, TBC1D3E, ERICH2, HNRNPLP2, MC5R,
STPG3, MARCHF10, RP11-483E23.2, DNAJC4, LRRC37A3, SPATA31A6, RGS22, GOLGA8K, CCDC196, OR5E1P, C22orf31, TEX56P, TBC1D3P1, EIF4BP8, GOLGA8O, GARIN1A, TBC1D29P, GPR174, TBC1D3K, TBC1D3I, ASPDH, RP11-24M17.5, ZMYND15, TSSK3, RP11-382H24.2,
RP11-147L13.7, HSPA1L, VCY, VCY1B, TEX38, MS4A6E, FAM153B, SPATA32, SPATC1, CCDC9, IRGC, EVX1, ETNK2, GARIN4, VN1R2, DCAF1, EQTN, HSFY2, RP13-254B10.1, CDK11A, CD8B, CTAGE1, ANKRD53, CTB-47B8.5, CCDC136,
NT5DC4, HSFY1, MEI1, SKAP1, ALLC, GOLGA2P9, TMCO5A, MYH7B, RP11-527L4.9, TSPAN16, TRBV24-1, OTOP3, DDI1, PRSS54, RAD21L1, ZNF513, RPS9P1, SPMAP2, OLFM5P, FAM90A1, SIRPG, CYLC2, C2orf78, SETP21, CCDC63

Transcription factor: ZNF683 (zinc finger protein 683)
